Organism: Mus musculus
Source: miEAA, GO Annotations indirect mature

microRNAs (4):
- mmu-miR-181b-5p
- mmu-miR-340-5p
- mmu-miR-34b-5p
- mmu-miR-425-5p

microRNA set: mitochondrial proton-transporting ATP synthase complex (GO:0005753)
